# LINC02750

Organism: Homo sapiens
Source: Enrichr library lncHUB lncRNA Co-Expression
Set type: genes whose expression correlates most with the named gene across public RNA-seq samples
Resource: https://amp.pharm.mssm.edu/lnchub/

Genes (100):
- ABCD4 (ATP binding cassette subfamily D member 4)
- AEN (apoptosis enhancing nuclease)
- ANHX (anomalous homeobox)
- BEND3 (BEN domain containing 3)
- C19orf85 (chromosome 19 open reading frame 85)
- CLEC4D (C-type lectin domain family 4 member D)
- CPEB1 (cytoplasmic polyadenylation element binding protein 1)
- DCAF4L2 (DDB1 and CUL4 associated factor 4 like 2)
- DDX4 (DEAD-box helicase 4)
- DDX43 (DEAD-box helicase 43)
- DHX33 (DEAH-box helicase 33)
- DMRT1 (doublesex and mab-3 related transcription factor 1)
- DPPA5 (developmental pluripotency associated 5)
- ERCC6L (ERCC excision repair 6 like DNA helicase)
- ERVW-1 (endogenous retrovirus group W member 1, envelope)
- FAM124B (family with sequence similarity 124 member B)
- FAM222B (family with sequence similarity 222 member B)
- GABRA3 (gamma-aminobutyric acid type A receptor subunit alpha3)
- GIP (gastric inhibitory polypeptide)
- GTSF1 (gametocyte specific factor 1)
- HDGFL1 (HDGF like 1)
- HELLS (helicase, lymphoid specific)
- HERC5 (HECT and RLD domain containing E3 ubiquitin protein ligase 5)
- HIC2 (HIC ZBTB transcriptional repressor 2)
- HYAL4 (hyaluronidase 4)
- IGF2BP1 (insulin like growth factor 2 mRNA binding protein 1)
- IQCF1 (IQ motif containing F1)
- KHDC3L (KH domain containing 3 like, subcortical maternal complex member)
- KLHL18 (kelch like family member 18)
- KLRG2 (killer cell lectin like receptor G2)
- L1TD1 (LINE1 type transposase domain containing 1)
- LUZP4 (leucine zipper protein 4)
- MAGEB1 (MAGE family member B1)
- MAGEB2 (MAGE family member B2)
- MKRN1 (makorin ring finger protein 1)
- MSH2 (mutS homolog 2)
- MYBL2 (MYB proto-oncogene like 2)
- NAA11 (N-alpha-acetyltransferase 11, NatA catalytic subunit)
- NANOG (Nanog homeobox)
- NANOGP8 (Nanog homeobox retrogene P8)
- NANOS3 (nanos C2HC-type zinc finger 3)
- NLRP9 (NLR family pyrin domain containing 9)
- NR6A1 (nuclear receptor subfamily 6 group A member 1)
- NSMAF (neutral sphingomyelinase activation associated factor)
- OOEP (oocyte expressed protein)
- OR7E24 (olfactory receptor family 7 subfamily E member 24)
- PHC1 (polyhomeotic homolog 1)
- PHTF2 (putative homeodomain transcription factor 2)
- PIM2 (Pim-2 proto-oncogene, serine/threonine kinase)
- PIWIL2 (piwi like RNA-mediated gene silencing 2)
- POU5F1 (POU class 5 homeobox 1)
- POU5F1B (POU class 5 homeobox 1B)
- PRR23A (proline rich 23A)
- PTPN12 (protein tyrosine phosphatase non-receptor type 12)
- RAB15 (RAB15, member RAS oncogene family)
- RBM46 (RNA binding motif protein 46)
- RBMXL2 (RBMX like 2)
- RBMXL3 (RBMX like 3)
- REDIC1 (regulator of DNA class I crossover intermediates 1)
- RNF17 (ring finger protein 17)
- RPL10L (ribosomal protein L10 like)
- RRP12 (ribosomal RNA processing 12 homolog)
- SALL4 (spalt like transcription factor 4)
- SLC66A3 (solute carrier family 66 member 3)
- SOCS4 (suppressor of cytokine signaling 4)
- SPATA22 (spermatogenesis associated 22)
- SPMIP9 (sperm microtubule inner protein 9)
- TBPL2 (TATA-box binding protein like 2)
- TCL1B (TCL1 family AKT coactivator B)
- TENT5B (terminal nucleotidyltransferase 5B)
- TET1 (tet methylcytosine dioxygenase 1)
- TPTE (transmembrane phosphatase with tensin homology)
- TPTE2 (transmembrane phosphoinositide 3-phosphatase and tensin homolog 2)
- TUBB8 (tubulin beta 8 class VIII)
- TUBB8B (tubulin beta 8B)
- USP6 (ubiquitin specific peptidase 6)
- UTF1 (undifferentiated embryonic cell transcription factor 1)
- VENTX (VENT homeobox)
- VRTN (vertebrae development associated)
- WDHD1 (WD repeat and HMG-box DNA binding protein 1)
- WDR55 (WD repeat domain 55)
- WDR62 (WD repeat domain 62)
- ZAN (zonadhesin)
- ZBTB39 (zinc finger and BTB domain containing 39)
- ZFP42 (ZFP42 zinc finger protein)
- ZNF200 (zinc finger protein 200)
- ZNF490 (zinc finger protein 490)
- ZNF492 (zinc finger protein 492)
- ZNF534 (zinc finger protein 534)
- ZNF560 (zinc finger protein 560)
- ZNF578 (zinc finger protein 578)
- ZNF676 (zinc finger protein 676)
- ZNF705B (zinc finger protein 705B)
- ZNF705D (zinc finger protein 705D)
- ZNF716 (zinc finger protein 716)
- ZNF723 (zinc finger protein 723)
- ZNF728 (zinc finger protein 728)
- ZNF729 (zinc finger protein 729)
- ZNF98 (zinc finger protein 98)
- ZNF99 (zinc finger protein 99)
